Clostridium difficile colitis
Homo sapiens, Rat Genome Database disease ontology annotations

A colitis characterized by an overgrowth of Clostridium difficile bacteria.

Identifier: DOID:0060185
Synonyms: antibiotic associated colitis; clostridium enterocolitis; pseudomembranous colitis; pseudomembranous enteritis; pseudomembranous enterocolitis
Parent terms: is a colitis; is a Enterocolitis; is a Clostridium Infections
Evidence codes: ISO sequence orthology

Genes annotated directly (2):
- IL23A (interleukin 23 subunit alpha): severity, ISO PMID:26455347
- IL33 (interleukin 33): severity, ISO PMID:32156806 | treatment, ISO PMID:32156806
